Gene list: FKBPL
Species: Homo sapiens
Database: Enrichr library BioPlex 2017
Set type: proteins that physically interact with the named protein or belong to its complex
Resource: http://bioplex.hms.harvard.edu/

Genes (10):
- ANKRD49 (ankyrin repeat domain 49)
- BRAF (B-Raf proto-oncogene, serine/threonine kinase)
- CSNK1D (casein kinase 1 delta)
- CSNK1E (casein kinase 1 epsilon)
- CTU1 (cytosolic thiouridylase subunit 1)
- EDRF1 (erythroid differentiation regulatory factor 1)
- NADSYN1 (NAD synthetase 1)
- PLS1 (plastin 1)
- RBCK1 (RANBP2-type and C3HC4-type zinc finger containing 1)
- RNF31 (ring finger protein 31)
